# motor neuron migration (GO:0097475)

Organism: Caenorhabditis elegans
Source: WormEnrichr library GO Biological Process 2018
Set type: genes annotated to a Gene Ontology biological process

Genes (10):
cam-1, cfz-2, cwn-1, cwn-2, egl-20, lin-17, lin-44, mig-1, mom-2, mom-5
